# maintenance of DNA repeat elements

Organism: Aspergillus nidulans FGSC A4
Source: Gene Ontology annotations
Aspect: biological process
Evidence codes: IEA electronic annotation

Any process involved in sustaining the fidelity and copy number of DNA repeat elements.

Genes annotated directly (1):
- ANIA_01708 (mismatch repair ATPase MSH6): involved in, IEA

Further genes annotated to more specific terms (5):
- ANIA_05881 (Nur1/Mug154 family protein)
- ANIA_00556 (MRX complex nuclease subunit)
- ANIA_03451 (condensin subunit YCS4)
- ANIA_06069 (DNA ligase (ATP) CDC9)
- ANIA_03619 (MRX complex DNA-binding subunit)

Identifier: GO:0043570
Parent terms: is a DNA metabolic process; is a chromosome organization
Child terms with annotated genes: maintenance of DNA trinucleotide repeats (3); maintenance of rDNA (2)
